Disease: Pediatric hepatocellular carcinoma
Species: Homo sapiens
Database: Orphanet rare diseases and associated genes
Description: A rare, aggressive and malignant hepatic tumor arising from the hepatocytes. It develops mainly in children over 10 years of age, either in a cirrhotic background, or more commonly in a non-cirrhotic background (70% of cases).
Identifier: ORPHA:33402
Parent terms: is a Hepatocellular carcinoma; is a Pediatric hepatic and biliary tract cancer

Associated genes (2):
- CTNNB1 (catenin beta 1): candidate gene tested, (not yet assessed) PMID:9927029
- MET (MET proto-oncogene, receptor tyrosine kinase): disease-causing somatic mutation(s), PMID:9927037
